microRNA set: negative regulation of tooth mineralization (GO:0070171)
Species: Homo sapiens
Database: miEAA, GO Annotations indirect mature

microRNAs (28):
- hsa-let-7a-5p
- hsa-let-7b-5p
- hsa-let-7c-5p
- hsa-let-7f-5p
- hsa-miR-124-3p
- hsa-miR-125b-5p
- hsa-miR-142-5p
- hsa-miR-190a-3p
- hsa-miR-191-5p
- hsa-miR-192-5p
- hsa-miR-215-5p
- hsa-miR-26b-5p
- hsa-miR-3145-3p
- hsa-miR-320a-3p
- hsa-miR-328-3p
- hsa-miR-335-3p
- hsa-miR-335-5p
- hsa-miR-340-5p
- hsa-miR-346
- hsa-miR-410-3p
- hsa-miR-425-5p
- hsa-miR-4753-3p
- hsa-miR-5007-3p
- hsa-miR-5197-3p
- hsa-miR-5590-3p
- hsa-miR-598-3p
- hsa-miR-615-3p
- hsa-miR-6809-3p
